# positive regulation of ERBB signaling pathway

Organism: Homo sapiens
Source: Gene Ontology annotations
Aspect: biological process
Evidence codes: IEA electronic annotation; ISS sequence or structural similarity

Any process that activates or increases the frequency, rate or extent of ERBB signaling pathway.

Genes annotated directly (1):
- RBPJ (recombination signal binding protein for immunoglobulin kappa J region): involved in, ISS; IEA

Further genes annotated to more specific terms (33):
AGR2, RALA, HAP1, ADAM17, AGT, PLAUR, CNOT9, PTK6, DGKD, MMP9, MIR29A, TGFB1, RTN4, FASLG, SACK1B, RALB, ADRA2A, PDE6G, CCDC88A, ANTXR1, SOS1, PLAU, NEU3, HIP1R, SHKBP1,
AFAP1L2, HIP1, SPRY2, GPER1, CBL, FBXW7, NUP62, PDE6H

Identifier: GO:1901186
Synonyms: activation of EGF receptor family signaling pathway; activation of ErbB signaling; activation of ERBB signalling pathway; positive regulation of EGF receptor family signaling pathway; positive regulation of ErbB signaling; positive regulation of ERBB signalling pathway
Parent terms: is a positive regulation of signal transduction; is a regulation of ERBB signaling pathway
Regulates: positively regulates ERBB signaling pathway
Child terms with annotated genes: positive regulation of epidermal growth factor receptor signaling pathway (32); positive regulation of ERBB3 signaling pathway (1)
